Organism: Mus musculus
Source: PathWhiz, Enrichment Map gene sets
Note: members projected from human orthologs

Genes (3):
- Gpbar1 (G protein-coupled bile acid receptor 1)
- Slc10a2 (solute carrier family 10, member 2)
- Glp1r (glucagon-like peptide 1 receptor)

Pathway: Bile Acid Direct Signalling Pathway (2)
Identifier: PW090771
